Breast size
Homo sapiens, Harmonizome dataset GWAS Catalog SNP-Phenotype Associations

Is a quantification of some aspect of breast size (Experimental Factor Ontology, EFO_0004884)

Link: https://www.ebi.ac.uk/gwas/search?query=Breast size
Set type: phenotype
Association: gene-phenotype associations by manual GWAS curation
Measurement: genetic association by data aggregation from genome-wide association and other genetic association studies

Genes (15):
- LOC102723593
- ZNF365 (zinc finger protein 365)
- SNX17 (sorting nexin 17)
- LOC101927764 (uncharacterized LOC101927764)
- FHIT (fragile histidine triad diadenosine triphosphatase)
- PZP2P (PZP alpha-2-macroglobulin like 2, pseudogene)
- LMOD1 (leiomodin 1)
- CADPS (calcium dependent secretion activator)
- GCKR (glucokinase regulator)
- CDON (cell adhesion associated, oncogene regulated)
- DCLK1 (doublecortin like kinase 1)
- DOCK4 (dedicator of cytokinesis 4)
- OSBPL6 (oxysterol binding protein like 6)
- ELMO1 (engulfment and cell motility 1)
- CTD-2337A12.1
